GO term: positive regulation of dendritic spine maintenance
Species: Mus musculus
Database: Gene Ontology annotations
Description: Any process that activates or increases the frequency, rate or extent of dendritic spine maintenance.
Identifier: GO:1902952
Synonyms: up regulation of dendritic spine maintenance; up-regulation of dendritic spine maintenance; upregulation of dendritic spine maintenance
Parent terms: is a positive regulation of cell projection organization; is a regulation of dendritic spine maintenance
Regulates: positively regulates dendritic spine maintenance
Aspect: biological process
Evidence codes: IEA electronic annotation; IMP mutant phenotype; ISO sequence orthology

Genes annotated directly (3):
- Apoe (apolipoprotein E): acts upstream of or within, ISO
- Nedd9 (neural precursor cell expressed, developmentally down-regulated gene 9): involved in, IMP PMID:26683084
- Zfp804a (zinc finger protein 804A): involved in, ISO; IEA

Genes annotated directly: involved in, ISO (6):
- Erbb4 (erb-b2 receptor tyrosine kinase 4)
- Ins1 (insulin I)
- Ins2 (insulin II)
- Grin1 (glutamate receptor, ionotropic, NMDA1 (zeta 1))
- Zmynd8 (zinc finger, MYND-type containing 8)
- Pacsin1 (protein kinase C and casein kinase substrate in neurons 1)
